Organism: Homo sapiens
Source: DSigDB
Evidence: text mining of abstracts

Genes named with it (4):
- CYREN (cell cycle regulator of NHEJ): PMID 20833493, 21340734, 20598006, 20599335, 23955579, 22688975
- DES (desmin): PMID 21988921, 22447206, 22260019, 24338621, 24355118, 21890077
- DSC2 (desmocollin 2): PMID 22414426, 22396916, 21879394, 20580799, 20483452, 24153449
- PES1 (pescadillo ribosomal biogenesis factor 1): PMID 20494663, 24122533, 20556803, 23813060, 23448858, 23117310

Compound: Docusate sodium
